# neuronal ceroid lipofuscinosis 8 northern epilepsy variant

Organism: Homo sapiens
Source: GenCC gene-disease validity submissions

Genes (1):
- CLN8 (CLN8 transmembrane ER and ERGIC protein): strong (autosomal recessive, Genomics England PanelApp); supportive (autosomal recessive, Orphanet) PMID:21990111

Identifier: MONDO:0012391
